Organism: Drosophila melanogaster
Source: FlyBase gene groups

Members (9):
angel, CG11050, CG11474, CG11475, CG15385, CG2921, CG4161, CG5828, cu

Gene group: Unclassified phosphatases (PHOS-U)
Identifier: FBgg0000270
Parent terms: subgroup of Phosphatases (PHOSASE)
